ZNF512B (zinc finger protein 512B)
Homo sapiens, ChEA3 tissue library, heart

Content: genes co-expressed with the factor in samples of this tissue

Co-expressed genes (300):
NISCH, PIK3R2, RUSF1, CIC, ADAMTS13, PRRC2A, EXOC7, CRTC1, FAAP100, WDR6, MLLT1, SCAF1, PCED1A, TEAD3, ATXN7L3, INTS1, LLGL1, SUPT5H, TRAF7, ANXA6, ERF, SCRIB, CUL7, SOX12, AGPAT1,
AP2A2, VARS2, SEC24C, TTYH3, ARHGAP39, STRN4, SLC26A11, AGAP3, PAK4, SEPTIN9, PIGQ, DDR1, DEAF1, PCNX3, TNPO2, AGRN, RAB40C, KIFC2, LRRC41, PGAP6, RAVER1, C1orf159, PTDSS2, TADA3, ZBTB12,
LDB1, PHRF1, FAM171A2, TRPC4AP, DBN1, IFT140, AKAP17A, INPPL1, NCKAP5L, CABIN1, RPL29, CCAR2, ARMCX2, MARK4, CYTH2, CBX8, USP22, CPSF1, PRXL2B, COL18A1, NRSN2, MEGF8, ERBB2, PJA1, FAM32A,
GTF2H4, DHX30, MGRN1, TMEM132A, XPNPEP1, PYGO2, CANT1, SLC25A6, FBXW9, PGLS, SREBF2, TMEM94, PLD3, CSNK1D, UBA1, KLHL22, PPP6R1, ZBTB22, APH1A, PRR5, RARA, LRRC14, ARMCX6, BAG6, EDC3,
ANAPC2, SMO, PRMT6, PLXNA1, FGD1, SLC12A9, GIPC1, GAK, MIR1915HG, PACS2, TAB1, SF3A2, FBXO46, RAI1, UNC5B, GNB2, TM9SF4, SDC3, RAB11FIP3, SMARCB1, TBC1D10B, PGAP3, TAF6L, IP6K1, MATCAP1,
TMEM9, CTDSP2, BCAR1, MBD1, SLC25A5, ZC3H3, NT5C3B, PPP1R37, POLDIP3, FBXL12, ADCK5, REXO1, MVB12A, SIN3B, PLXNB2, RTL6, IRF2BPL, RFNG, PFKL, MUM1, TOP3B, PUF60, ADGRA2, CCDC71, ERCC3,
FBXO10, CHMP1A, ITM2C, SGSH, BRF1, KDELR1, PTOV1, MAGED2, PRKAR1B, MED29, ABHD12, RIC8A, MAPK8IP3, TAF6, DDX49, AP2A1, DLG4, NAT14, LZTR1, PEMT, PIGS, XAB2, CTBP1, EHMT2, NECTIN2,
SPPL2B, RNF224, MAP2K2, ANO8, KMT2B, NCS1, PNMA8B, BAP1, EIF4H, GPS1, AAMP, CUTA, DXO, HDAC10, XKR8, MLST8, POLL, DNAL4, RABL6, TELO2, HDAC6, MAPK7, SBF1, AL034550.1, GRINA,
PRPF19, PHF13, CPLANE2, FAM171A1, SH3GLB2, IQCE, NAA40, ZNF580, MTG1, ACSF2, B4GALT3, OGDHL, PNMA1, RTL5, RPL18, CD276, TUBGCP2, SKIC2, HDGF, ASXL1, TRMT2A, STARD3, SPATC1L, MAGEF1, NUP62,
MYL5, ATP13A1, PI4KA, KCTD15, SLC39A7, CLSTN3, TNK2, OPRL1, ZBTB48, SLC4A2, PAGR1, SSBP4, YKT6, SUFU, RBM15B, LRRC75B, LRP5, PFKP, PHF23, SH2B1, ZNF837, VPS16, MED15, NYNRIN, PNKP,
ZNF517, FKBP8, IRF2BP1, PSMD3, MARVELD1, ADGRB2, ZNF777, PTPN23, ASPNAT, ARF5, CNPY3, MVB12B, NT5DC2, FOXRED2, SLC66A1, HMGXB3, MMP15, FOXP4, NFKBIL1, SMPD4, ABCA7, PPP2R5D, TBC1D13, ATG4B, KATNB1,
MAGED1, AAR2, PRR12, PACS1, ERGIC3, MED22, SLIT3, VARS1, TMEM240, KDM5C, WDR45B, IFI27L1, CADM4, RHOT2, QARS, LRRC42, RING1, ZNF319, CDC25B, STX5, DDB1, SYNGAP1, EVL, AHDC1, ABCD1
